Organism: Xenopus tropicalis
Source: Alliance of Genome Resources disease annotations
Evidence codes: IEA electronic annotation

Associated genes (1):
- hps5: implicated via orthology, IEA based on HPS5 (Hsa), Hps5 (Mmu)

Disease: Hermansky-Pudlak syndrome 5
A Hermansky-Pudlak syndrome that has material basis in homozygous mutation in the HPS5 gene on chromosome 11p14.
Identifier: DOID:0060543
Synonyms: HPS5; HPS5-RELATED CONDITION; HPS5-RELATED DISORDERS
Parent terms: is a Hermansky-Pudlak syndrome
